Organism: Gallus gallus
Source: Gene Ontology annotations
Aspect: biological process
Evidence codes: IEA electronic annotation

Genes annotated directly (2):
- RAMP3 (receptor activity modifying protein 3): involved in, IEA
- A0A8V0ZHG0: involved in, IEA

GO term: adrenomedullin receptor signaling pathway
The series of molecular signals initiated by an extracellular adrenomedullin combining with a dimeric adrenomedullin receptor on the surface of the target cell.
Identifier: GO:1990410
Synonyms: AM receptor signaling pathway
Parent terms: is a calcitonin family receptor signaling pathway
